Organism: Homo sapiens
Source: Enrichr library DisGeNET
Set type: genes associated with a disease
Resource: https://www.disgenet.org

Genes (43):
CBL KITLG SPRED1 H19 SOX10 MSH2 NF1 RET TSC1 FANCL FANCD2 PALB2 CREBBP MED12 MTOR RAF1 TSC2 SDHB IGF2 ATM PTEN KDM6A FANCE MLH1 SIN3A
NBN KIF1B ESCO2 PMS2 SLX4 BLM SDHD PTPN11 KMT2D EP300 PCNT FANCC MSH6 PPP1CB MEN1 VHL FANCA UBR1

Set: Birthmark
